microRNA set: hormone-sensitive lipase activity (GO:0033878)
Species: Homo sapiens
Database: miEAA, GO Annotations indirect mature

microRNAs (115):
hsa-miR-548aq-3p, hsa-miR-23a-5p, hsa-miR-548d-3p, hsa-miR-26a-5p, hsa-miR-548ae-3p, hsa-miR-532-3p, hsa-miR-6827-3p, hsa-miR-548ah-3p, hsa-miR-4476, hsa-miR-3155b, hsa-miR-8086, hsa-miR-127-5p, hsa-miR-629-3p, hsa-miR-6838-5p, hsa-miR-4772-3p, hsa-miR-196a-5p, hsa-miR-26a-2-3p, hsa-miR-3646, hsa-miR-6783-5p, hsa-miR-548aj-3p, hsa-miR-548bb-3p, hsa-miR-195-5p, hsa-miR-6134, hsa-miR-186-5p, hsa-miR-1343-3p,
hsa-miR-4284, hsa-miR-15b-5p, hsa-miR-340-3p, hsa-miR-548aw, hsa-miR-2467-3p, hsa-miR-514b-3p, hsa-miR-1252-3p, hsa-miR-518a-5p, hsa-miR-6783-3p, hsa-miR-3155a, hsa-miR-484, hsa-miR-6876-5p, hsa-miR-6780b-5p, hsa-miR-106b-5p, hsa-miR-424-5p, hsa-miR-1260b, hsa-miR-498-5p, hsa-miR-4713-5p, hsa-miR-4710, hsa-miR-1260a, hsa-miR-4638-5p, hsa-miR-4684-3p, hsa-miR-4271, hsa-miR-1976, hsa-miR-4533,
hsa-miR-92a-3p, hsa-miR-548ai, hsa-miR-1294, hsa-miR-570-5p, hsa-miR-449c-3p, hsa-miR-6741-3p, hsa-miR-196b-5p, hsa-miR-7854-3p, hsa-miR-15a-5p, hsa-miR-20a-5p, hsa-miR-497-5p, hsa-miR-4747-5p, hsa-miR-548ba, hsa-miR-6867-3p, hsa-miR-6852-5p, hsa-miR-548ac, hsa-miR-1224-3p, hsa-miR-6890-3p, hsa-miR-20b-5p, hsa-miR-33a-5p, hsa-miR-1264, hsa-miR-561-5p, hsa-miR-5196-5p, hsa-miR-548j-3p, hsa-miR-3161,
hsa-miR-1827, hsa-miR-548h-3p, hsa-miR-548x-3p, hsa-miR-6758-5p, hsa-miR-33a-3p, hsa-miR-548z, hsa-miR-599, hsa-miR-922, hsa-miR-548am-3p, hsa-miR-519d-3p, hsa-miR-6742-3p, hsa-miR-17-5p, hsa-miR-1244, hsa-miR-4756-3p, hsa-miR-335-5p, hsa-miR-26b-5p, hsa-miR-939-3p, hsa-miR-150-5p, hsa-miR-8080, hsa-miR-493-3p, hsa-miR-527, hsa-miR-2116-3p, hsa-miR-26a-1-3p, hsa-miR-514a-3p, hsa-miR-24-3p,
hsa-miR-3133, hsa-miR-3919, hsa-miR-6830-5p, hsa-miR-218-5p, hsa-miR-1307-3p, hsa-miR-6828-5p, hsa-miR-6856-5p, hsa-miR-33b-5p, hsa-miR-5571-5p, hsa-miR-16-5p, hsa-miR-93-5p, hsa-miR-1252-5p, hsa-miR-23b-5p, hsa-miR-548ag, hsa-miR-4725-3p
